Organism: Homo sapiens
Source: Rat Genome Database disease ontology annotations
Evidence codes: EXP inferred from experiment; IAGP association of genotype and phenotype

Genes annotated directly (3):
- ARMC5 (armadillo repeat containing 5): EXP from CTD
- GCGR (glucagon receptor): EXP from CTD PMID:20529775
- GNAS (GNAS complex locus): EXP from CTD; IAGP from OMIM; IAGP from ClinVar PMID:10980525; 4 more

Disease: ACTH-independent macronodular adrenal hyperplasia 1
An ACTH-independent macronodular adrenal hyperplasia that has material basis in somatic mutation in the GNAS gene on chromosome 20q13.32.
Identifier: DOID:0111623
Synonyms: ACTH-independent adrenal Cushing syndrome, somatic; ACTH-independent Cushing syndrome; ACTH-independent macronodular adrenocortical hyperplasia; adrenal Cushing syndrome, due to AIMAH; adrenocorticotropic hormone-independent macronodular adrenal hyperplasia; AIMAH
Parent terms: is a ACTH-independent macronodular adrenal hyperplasia; is a Cushing Syndrome
